Gene set: Adherens junction
Species: Danio rerio
Database: FishEnrichr library KEGG 2019
Set type: genes taking part in a curated pathway

Genes (97):
- actb1 (actin, beta 1)
- actb2 (actin, beta 2)
- actn1 (actinin, alpha 1)
- actn4 (actinin, alpha 4)
- afdna (afadin, adherens junction formation factor a)
- baiap2a (BAR/IMD domain containing adaptor protein 2a)
- baiap2b (BAR/IMD domain containing adaptor protein 2b)
- cdc42 (cell division cycle 42)
- cdc42l (cell division cycle 42, like)
- cdc42l2 (cell division cycle 42 like 2)
- cdh1 (cadherin 1, type 1, E-cadherin (epithelial))
- crebbpa (CREB binding lysine acetyltransferase a)
- crebbpb (CREB binding lysine acetyltransferase b)
- csnk2a1 (casein kinase 2, alpha 1 polypeptide)
- csnk2a2a (casein kinase 2 alpha 2a)
- csnk2a2b (casein kinase 2 alpha 2b)
- csnk2a4 (casein kinase 2, alpha 4 polypeptide)
- csnk2b (casein kinase 2, beta polypeptide)
- ctnna1 (catenin alpha 1)
- ctnna2 (catenin alpha 2)
- ctnnb1 (catenin beta 1)
- ctnnd1 (catenin delta 1)
- egfra (epidermal growth factor receptor a (erythroblastic leukemia viral (v-erb-b) oncogene homolog, avian))
- ep300a (EP300 lysine acetyltransferase a)
- ep300b (EP300 lysine acetyltransferase b)
- erbb2 (erb-b2 receptor tyrosine kinase 2)
- farp2 (FERM, ARH/RhoGEF and pleckstrin domain protein 2)
- fgfr1a (fibroblast growth factor receptor 1a)
- fyna (FYN proto-oncogene, Src family tyrosine kinase a)
- fynb (FYN proto-oncogene, Src family tyrosine kinase b)
- igf1ra (insulin like growth factor 1a receptor)
- igf1rb (insulin like growth factor 1b receptor)
- insra (insulin receptor a)
- insrb (insulin receptor b)
- iqgap1 (IQ motif containing GTPase activating protein 1)
- lef1 (lymphoid enhancer binding factor 1)
- lmo7a (LIM domain 7a)
- map3k7 (mitogen-activated protein kinase kinase kinase 7)
- mapk1 (mitogen-activated protein kinase 1)
- mapk3 (mitogen-activated protein kinase 3)
- met (MET proto-oncogene, receptor tyrosine kinase)
- nectin1b (nectin cell adhesion molecule 1b)
- nectin3a (nectin cell adhesion molecule 3a)
- nectin3b (nectin cell adhesion molecule 3b)
- nectin4a (nectin cell adhesion molecule 4a)
- nectin4b (nectin cell adhesion molecule 4b)
- nlk1 (nemo-like kinase, type 1)
- nlk2 (nemo-like kinase, type 2)
- pard3ab (par-3 family cell polarity regulator alpha, b)
- ptpn1 (protein tyrosine phosphatase non-receptor type 1)
- ptpn6 (protein tyrosine phosphatase non-receptor type 6)
- ptprb (protein tyrosine phosphatase receptor type b)
- ptprfa (protein tyrosine phosphatase receptor type Fa)
- ptprfb (protein tyrosine phosphatase receptor type Fb)
- ptprja (protein tyrosine phosphatase receptor type Ja)
- ptprjb.2 (protein tyrosine phosphatase receptor type Jb, tandem duplicate 2)
- rac1a (Rac family small GTPase 1a)
- rac1b (Rac family small GTPase 1b)
- rac1l (Rac family small GTPase 1, like)
- rac2 (Rac family small GTPase 2)
- rac3a (Rac family small GTPase 3a)
- rac3b (Rac family small GTPase 3b)
- rhoaa (ras homolog gene family, member Aa)
- rhoab (ras homolog gene family, member Ab)
- rhoac (ras homolog gene family, member Ac)
- rhocb (ras homolog family member Cb)
- si:ch73-22o12.1 (si:ch73-22o12.1)
- si:ch73-362m14.4 (si:ch73-362m14.4)
- smad10a (SMAD family member 10a)
- smad2 (SMAD family member 2)
- smad3a (SMAD family member 3a)
- smad4a (SMAD family member 4a)
- snai2 (snail family zinc finger 2)
- sorbs1 (sorbin and SH3 domain containing 1)
- src (SRC proto-oncogene, non-receptor tyrosine kinase)
- ssx2ipa (synovial sarcoma, X breakpoint 2 interacting protein a)
- tcf7 (transcription factor 7)
- tcf7l1a (transcription factor 7 like 1a)
- tcf7l2 (transcription factor 7 like 2)
- tgfbr1a (transforming growth factor, beta receptor 1 a)
- tgfbr1b (transforming growth factor, beta receptor 1 b)
- tgfbr2b (transforming growth factor beta receptor 2b)
- tgfbr2l (transforming growth factor beta receptor-like)
- tjp1b (tight junction protein 1b)
- vcla (vinculin a)
- wasa (WASP actin nucleation promoting factor a)
- wasb (WASP actin nucleation promoting factor b)
- wasf1 (WASP family member 1)
- wasf2 (WASP family member 2)
- wasf3a (WASP family member 3a)
- wasf3b (WASP family member 3b)
- wasla (WASP like actin nucleation promoting factor a)
- waslb (WASP like actin nucleation promoting factor b)
- yes1 (YES proto-oncogene 1, Src family tyrosine kinase)
- zgc:109889 (zgc:109889)
- zgc:153713 (zgc:153713)
- zgc:86598 (zgc:86598)
